congenital myasthenic syndrome 1A
Caenorhabditis elegans, Alliance of Genome Resources disease annotations

A congenital myasthenic syndrome characterized by predominantly autosomal dominant inheritance of defects in postsynaptic neuromuscular junctions and early-onset progressive muscle weakness that has material basis in mutation in the CHRNA1 gene on chromosome 2q.

Identifier: DOID:0110663
Synonyms: CMS1A; congenital myasthenic syndrome 1A, slow-channel; congenital myasthenic syndrome, postsynaptic slow-channel
Parent terms: is a autosomal dominant disease; is a congenital myasthenic syndrome
Evidence codes: IEA electronic annotation

Associated genes (4):
- acr-8 (AcetylCholine Receptor): implicated via orthology, IEA based on CHRNA1 (Hsa)
- lev-8 (AcetylCholine Receptor): implicated via orthology, IEA based on CHRNA1 (Hsa)
- unc-38 (Acetylcholine receptor subunit alpha-type unc-38): implicated via orthology, IEA based on CHRNA1 (Hsa)
- unc-63 (Acetylcholine receptor subunit alpha-type unc-63): implicated via orthology, IEA based on CHRNA1 (Hsa)
